Organism: Homo sapiens
Source: LncTarD

Positively regulated targets (1):
- CAV1 (caveolin 1): Lung cancer, cell proliferation(+); PMID 31901898

Regulator (lncRNA or gene): lnc-BMP1-1
